peptide-methionine (S)-S-oxide reductase activity
Mus musculus, Gene Ontology annotations

Catalysis of the reaction: L-methionyl-[protein] + [thioredoxin]-disulfide + H2O = L-methionyl-(S)-S-oxide-[protein] + [thioredoxin]-dithiol.

Identifier: GO:0008113
Synonyms: methionine sulfoxide (protein) reductase activity; peptide-methionine-(S)-S-oxide reductase activity; protein-methionine-S-oxide reductase activity
Parent terms: is a oxidoreductase activity, acting on a sulfur group of donors, disulfide as acceptor; is a catalytic activity, acting on a protein
Aspect: molecular function
Evidence codes: EXP inferred from experiment; IBA biological aspect of ancestor; IDA direct assay; IEA electronic annotation; IMP mutant phenotype; ISO sequence orthology

Genes annotated directly (2):
- Msra (methionine sulfoxide reductase A): enables, IMP PMID:11606777; EXP PMID:15924425; EXP PMID:20368336; IDA PMID:21079812; 5 more
- Txn2 (thioredoxin 2): contributes to, ISO
